# phenol

Organism: Homo sapiens
Source: DSigDB
Evidence: Therapeutic Target Database

Inhibitor (6):
CA1, CA12, CA14, CA2, CA4, CA9
